Cell type: Pericytes, Colon
Species: Homo sapiens
Database: singleCellBase
Papers: Structural Remodeling of the Human Colonic Mesenchyme in Inflammatory Bowel Disease | Mucosal Profiling of Pediatric-Onset Colitis and IBD Reveals Common Pathogenics and Therapeutic Pathways
Tissue: Colon

Markers, PMID 30270042 (1):
RGS5

Markers, PMID 31730855 (36):
- HAND2 (heart and neural crest derivatives expressed 2)
- LGI4 (leucine rich repeat LGI family member 4)
- FGFBP2 (fibroblast growth factor binding protein 2)
- GFRA3 (GDNF family receptor alpha 3)
- ANGPT2 (angiopoietin 2)
- KCNJ8 (potassium inwardly rectifying channel subfamily J member 8)
- MPZ (myelin protein zero)
- PLEKHB1 (pleckstrin homology domain containing B1)
- PTPRZ1 (protein tyrosine phosphatase receptor type Z1)
- S100B (S100 calcium binding protein B)
- FHL5 (four and a half LIM domains 5)
- FOXD3-AS1 (FOXD3 antisense RNA 1)
- GPM6B (glycoprotein M6B)
- CD36 (CD36 molecule (CD36 blood group))
- MYOT (myotilin)
- NRXN1 (neurexin 1)
- LRRTM1 (leucine rich repeat transmembrane neuronal 1)
- ECRG4 (ECRG4 augurin precursor)
- SOX10 (SRY-box transcription factor 10)
- COX4I2 (cytochrome c oxidase subunit 4I2)
- LPL (lipoprotein lipase)
- STEAP4 (STEAP4 metalloreductase)
- RGS5 (regulator of G protein signaling 5)
- EGFLAM (EGF like, fibronectin type III and laminin G domains)
- MIA (MIA SH3 domain containing)
- IL17B (interleukin 17B)
- SEMA5B (semaphorin 5B)
- CADM2 (cell adhesion molecule 2)
- PCSK2 (proprotein convertase subtilisin/kexin type 2)
- SOX2 (SRY-box transcription factor 2)
- HEYL (hes related family bHLH transcription factor with YRPW motif like)
- CDH19 (cadherin 19)
- RGS16 (regulator of G protein signaling 16)
- MAL (mal, T cell differentiation protein (MAL blood group))
- ATP1A2 (ATPase Na+/K+ transporting subunit alpha 2)
- CMTM5 (CKLF like MARVEL transmembrane domain containing 5)

Markers, PMID 31730855 (36):
- MIA (MIA SH3 domain containing)
- EGFLAM (EGF like, fibronectin type III and laminin G domains)
- COX4I2 (cytochrome c oxidase subunit 4I2)
- CMTM5 (CKLF like MARVEL transmembrane domain containing 5)
- IL17B (interleukin 17B)
- HAND2 (heart and neural crest derivatives expressed 2)
- MAL (mal, T cell differentiation protein (MAL blood group))
- LRRTM1 (leucine rich repeat transmembrane neuronal 1)
- FHL5 (four and a half LIM domains 5)
- FOXD3-AS1 (FOXD3 antisense RNA 1)
- ECRG4 (ECRG4 augurin precursor)
- HEYL (hes related family bHLH transcription factor with YRPW motif like)
- STEAP4 (STEAP4 metalloreductase)
- MPZ (myelin protein zero)
- RGS16 (regulator of G protein signaling 16)
- SEMA5B (semaphorin 5B)
- PLEKHB1 (pleckstrin homology domain containing B1)
- SOX10 (SRY-box transcription factor 10)
- MYOT (myotilin)
- GPM6B (glycoprotein M6B)
- NRXN1 (neurexin 1)
- KCNJ8 (potassium inwardly rectifying channel subfamily J member 8)
- RGS5 (regulator of G protein signaling 5)
- CDH19 (cadherin 19)
- LGI4 (leucine rich repeat LGI family member 4)
- PTPRZ1 (protein tyrosine phosphatase receptor type Z1)
- ANGPT2 (angiopoietin 2)
- GFRA3 (GDNF family receptor alpha 3)
- PCSK2 (proprotein convertase subtilisin/kexin type 2)
- SOX2 (SRY-box transcription factor 2)
- CD36 (CD36 molecule (CD36 blood group))
- S100B (S100 calcium binding protein B)
- LPL (lipoprotein lipase)
- ATP1A2 (ATPase Na+/K+ transporting subunit alpha 2)
- CADM2 (cell adhesion molecule 2)
- FGFBP2 (fibroblast growth factor binding protein 2)
